Organism: Mus musculus
Source: Gene Ontology annotations
Aspect: biological process
Evidence codes: IBA biological aspect of ancestor; IEA electronic annotation; ISO sequence orthology; ISS sequence or structural similarity

Genes annotated directly (9):
- Dhfr (dihydrofolate reductase): involved in, ISS
- Mthfd1l (methylenetetrahydrofolate dehydrogenase (NADP+ dependent) 1-like): involved in, IEA
- Mthfd2 (methylenetetrahydrofolate dehydrogenase (NAD+ dependent), methenyltetrahydrofolate cyclohydrolase): involved in, IEA; ISO
- Mthfr (methylenetetrahydrofolate reductase): involved in, ISO
- Mthfs (5, 10-methenyltetrahydrofolate synthetase): involved in, ISS
- Mthfsl (5, 10-methenyltetrahydrofolate synthetase-like): involved in, ISO
- Mtr (5-methyltetrahydrofolate-homocysteine methyltransferase): involved in, IBA; ISO
- Shmt1 (serine hydroxymethyltransferase 1 (soluble)): involved in, ISS; IBA; IEA; ISO
- Shmt2 (serine hydroxymethyltransferase 2 (mitochondrial)): involved in, IBA; IEA; ISO

Further genes annotated to more specific terms (13):
- Aasdhppt (aminoadipate-semialdehyde dehydrogenase-phosphopantetheinyl transferase)
- Aldh1l1 (aldehyde dehydrogenase 1 family, member L1)
- Aldh1l2 (aldehyde dehydrogenase 1 family, member L2)
- Atic (5-aminoimidazole-4-carboxamide ribonucleotide formyltransferase/IMP cyclohydrolase)
- Dmgdh (dimethylglycine dehydrogenase precursor)
- Folr1 (folate receptor alpha)
- Ftcd (formiminotransferase cyclodeaminase)
- Gch1 (GTP cyclohydrolase 1)
- Mthfd1 (methylenetetrahydrofolate dehydrogenase (NADP+ dependent), methenyltetrahydrofolate cyclohydrolase, formyltetrahydrofolate synthase)
- Mthfd2l (methylenetetrahydrofolate dehydrogenase (NADP+ dependent) 2-like)
- Sardh (sarcosine dehydrogenase)
- Slc46a1 (solute carrier family 46, member 1)
- Tyms (thymidylate synthase)

GO term: tetrahydrofolate metabolic process
The chemical reactions and pathways involving tetrahydrofolate, 5,6,7,8-tetrahydrofolic acid, a folate derivative bearing additional hydrogens on the pterin group.
Identifier: GO:0046653
Synonyms: tetrahydrofolate metabolism
Parent terms: is a folic acid-containing compound metabolic process
Child terms with annotated genes: 10-formyltetrahydrofolate metabolic process (4); tetrahydrofolate biosynthetic process (19)
